XMD11-50
Homo sapiens, DSigDB

Evidence: kinase inhibitor profiling, LINCS panel

Targets (18):
- ALK (ALK receptor tyrosine kinase): 13.0% of control activity at 10uM
- DCLK2 (doublecortin like kinase 2): 0.5% of control activity at 10uM
- LRRK2 (leucine rich repeat kinase 2): 0.0% of control activity at 10uM; 5.0% of control activity at 10uM
- ROS1 (ROS proto-oncogene 1, receptor tyrosine kinase): 12.0% of control activity at 10uM
- MYLK (myosin light chain kinase): 8.7% of control activity at 10uM
- MKNK2 (MAPK interacting serine/threonine kinase 2): 1.2% of control activity at 10uM
- PLK1 (polo like kinase 1): 0.7% of control activity at 10uM
- MAPK7 (mitogen-activated protein kinase 7): 0.1% of control activity at 10uM
- AURKA (aurora kinase A): 1.2% of control activity at 10uM
- RPS6KA6 (ribosomal protein S6 kinase A6): 2.2% of control activity at 10uM
- PIK3CG (phosphatidylinositol-4,5-bisphosphate 3-kinase catalytic subunit gamma): 15.0% of control activity at 10uM
- ABL1 (ABL proto-oncogene 1, non-receptor tyrosine kinase): 0.9% of control activity at 10uM; 14.0% of control activity at 10uM; 15.0% of control activity at 10uM
- RPS6KA1 (ribosomal protein S6 kinase A1): 10.0% of control activity at 10uM
- RPS6KA2 (ribosomal protein S6 kinase A2): 7.5% of control activity at 10uM
- PLK4 (polo like kinase 4): 0.0% of control activity at 10uM
- TNK1 (tyrosine kinase non receptor 1): 2.8% of control activity at 10uM
- DCLK1 (doublecortin like kinase 1): 4.2% of control activity at 10uM
- STK33 (serine/threonine kinase 33): 10.0% of control activity at 10uM
